# abnormal acromion morphology

Organism: Mus musculus
Source: Mouse Genome Informatics, Mammalian Phenotype annotations of single-gene genotypes

any structural anomaly of the lateral end of the spine of the scapula which projects as a broad flattened process and articulates with the clavicle, and forms the point of the shoulder

Genes whose perturbation gives this phenotype (1):
- Tbx15 (T-box 15): Tbx15<tm1Akis>/Tbx15<tm1Akis> PMID:15652702

Further genes annotated to more specific terms (4):
- Pax1 (paired box 1)
- kkt (kyphoscoliosis kinked tail)
- Pdgfra (platelet derived growth factor receptor, alpha polypeptide)
- Fgfr2 (fibroblast growth factor receptor 2)

Identifier: MP:0004345
Synonyms: abnormal acromial process morphology
Parent terms: is a abnormal scapula morphology
Child terms with annotated genes: absent acromion (3); small acromion (3)
